Organism: Homo sapiens
Source: Enrichr
Each entry lists genes read from a pathway figure of a published paper.

PMC1856765 F7: ATF2, IL6, BAX, FADD, TNF
PMC1857267 F2: CEBPB, STAT1, ARG1, STAT3, STAT6, NOS2, JAK3
PMC1860037 F1: SOCS3, SOCS1, IL6, STAT3, IL6R, GRB2
PMC1862519 F1: BDNF, PI3, GAB1, GRB2, SHE
PMC186326 F7: FGF18, SMO, FGFR1, IHH, FGFR3, FGFR2
PMC186370 F1: GALT, GAL, CRP, GALE, GALM
PMC7402324 F2: JUN, PLP2, RHO, ROR2, CDC42
PMC1876696 F1: PSD, TG, PC, PCX, KLHL27, PEMT
PMC1884140 F11: MMP12, IFNG, MX2, IFIT3B, IRF7, OASL, IFIT3
PMC1885811 F4: TRA, TRAF6, TRADD, TIRAP, AMTN, TAB2
PMC1885990 F1: HDAC1, MYB, CDK4, SUV39H1, E2F4
PMC1890551 F4: SPR, PAM, XDH, GCHFR, PTS
PMC1892100 F1: IRS1, SRF, GAB2, SOST, GRB2, ELK1, RAF1, SOS1
PMC1892626 F3: EGF, CXCR4, VHL, PTEN, TGFA, MTOR, EGFR
PMC1895802 F1: SMAD3, SMAD2, SMAD4, SMAD7, SMAD6
PMC1895816 F2: CD2AP, BCR, GSK3B, CDK3, DYRK1A, HIPK1, VASP
PMC1896000 F3: TSG101, BAP1, SRC, MYB, SNRK, VPS28
PMC1896004 F4: MKKS, MYD88, ECSIT, TRAF6, IRAK4
PMC1899305 F7: MYD88, TOLLIP, MAL, TRAF6, IRAK1, TIRAP, IRAK4, CD14
PMC1899380 F1: AR, APP, NDP, ADO, ADA
PMC1899931 F8: TOPBP1, TIMELESS, TIPIN, ATR, ATRIP
PMC1899986 F8: CDC34, CUL3, CDK2, CUL1, RBX1-PS, RBX1, SKP1
PMC1904333 F2: SMAD4, STAT3, TFR2, HFE, IL6R, HAMP
PMC1905845 S1: BAD, FAS, PTEN, FADD, PLG, MTOR
PMC1913098 F1: SOCS3, STAT3, LIF, LIFR, PIAS3
PMC2394659 F3: PXN, NCF4, JAM2, RAC1, CRK, THY1, CD44, CD99
PMC1933372 F3: RANBP3, RANBP2, SUMO1, RANBP1, RCC1, OTP, RAN, RANGAP1
PMC1934395 F2: PROC, CRP, THBD, TG, APC, F5, ICAM1
PMC1934514 F2: EGF, IRS2, PI3, BRAF, MTOR, FOXO1
PMC1934514 F4: SMAD3, BTC, BMP2, IRS2, MTOR, EGFR
PMC1936363 F1: GSK3B, BAD, PTEN, PDK1, MTOR, PDK2
PMC1937523 F3: GALT, GALE, MAL, DLD, CIT, GALP, GIP, PTS
PMC193774 F3: ACE, RPIA, THRB, THRA, MET, SDHB, CIT, SDHA
PMC3904516 F8: MYD88, COL1A1, BMP2, SMAD4, SMAD1, TLR4, RUNX2
PMC1948012 F10: RHEB, PTEN, TSC2, TSC1, PDK1, MTOR
PMC1952166 F1: ZAP70, MST1, PLCG1, CDC42, LAT
PMC1952644 F1: PLN, SRC, GRK6, GRK5, HBEGF, EGFR
PMC1955177 F3: UNK, BNIP3, IGF1, MTOR, IGF1R
PMC1955758 F2: RNASEL, BAD, FAS, BAX, FADD
PMC1959234 F1: CHEK2, MRE11, ATM, BRCA1, BRCA2, RAD50

Collection: PFOCR Pathways 2023
